Organism: Homo sapiens
Source: Harmonizome dataset TargetScan Predicted Nonconserved microRNA Targets
Set type: microRNA
Association: target gene-microRNA associations predicted using nonconserved miRNA seed sequences
Measurement: association by computational motif search

Genes (46):
UPF2, DNMT3A, SLC6A20, SLC6A2, PMM2, KIF3B, PDPK1, NR4A3, KCNJ13, PGAM5, MNX1, RAX, VPS26A, CYP2A6, EVX1, CORO1C, CDKN2B, CBLN1, ZYG11B, PLEKHG3, FBXO17, AFDN, CCNT2, BARX1, PIP5K1C,
SFRP1, BOK, RFC2, KIFC3, AGAP2, GID8, FRMD8, MAPKAP1, N4BP3, CD276, NAT1, TMEM35A, ASB13, MAPK9, NSG2, AASDHPPT, LHX6, LIMK2, ZBTB44, SGO1, PECAM1

Gene list: hsa-miR-718
microRNA 718. microRNAs (miRNAs) are short (20-24 nt) non-coding RNAs that are involved in post-transcriptional regulation of gene expression in multicellular organisms by affecting both the stability and translation of mRNAs. miRNAs are transcribed by RNA polymerase II as part of capped and polyadenylated primary transcripts (pri-miRNAs) that can be either protein-coding or non-coding. The primary transcript is cleaved by the Drosha ribonuclease III enzyme to produce an approximately 70-nt stem-loop precursor miRNA (pre-miRNA), which is further cleaved by the cytoplasmic Dicer ribonuclease to generate the mature miRNA and antisense miRNA star (miRNA*) products. The mature miRNA is incorporated into a RNA-induced silencing complex (RISC), which recognizes target mRNAs through imperfect base pairing with the miRNA and most commonly results in translational inhibition or destabilization of the target mRNA. The RefSeq represents the predicted microRNA stem-loop. [provided by RefSeq, Sep 2009] (NCBI Entrez Gene Database, 100313781)
Link: http://www.targetscan.org/cgi-bin/targetscan/vert_70/targetscan.cgi?mirg=hsa-miR-718
